Organism: Homo sapiens
Source: ChEA3 tissue library, pancreas
Content: genes co-expressed with the factor in samples of this tissue

Co-expressed genes (300):
GAREM2, ALYREF, KCNJ12, SKIDA1, DLX4, TYMS, MSH6, SMIM45, CSPG5, VIM, ANAPC1, CKAP5, ZIC5, TOPBP1, ADAM11, GJC1, VAX1, PRRT4, DLX2, HASPIN, GRK1, TMPO, ALX4, PVALEF, TPX2,
USP28, RHBDL3, KPNB1, CENPI, MSH2, CIMAP1D, ECT2, MELK, CHEK1, STOX1, MYBL1, ELMOD1, OR2AG2, E2F3, NEMP1, BUB1B, SPAG5, RYK, CBX1, BUB1, LRFN1, CDC7, PGAM5, NONO, BTG4,
HERC4, SNX18P7, ERCC6L, CROCCP1, KIF4A, ARHGAP11A, CCNE1, QKI, CDCA5, U2AF2, RP11-178C3.8, FAM53C, ASXL1, NSD2, TBX1, UNG, NUP155, LRPPRC, ARID3C, CIB2, B4GALNT1, CTPS1, PAK2, IGF2BP2, CBX3,
MCM8, ZNF878, ANLN, MGAT5B, SCML2, AC010900.2, GOLGA8H, CIP2A, CDC25A, MCOLN2, GBX2, NEU3, XXBAC-BPG111L9.8, GINS1, DNA2, CBL, RACGAP1, HSPA8, KIF11, EPOP, PCNPP1, PAX2, RASGEF1C, PRIM2, OPRL1,
TSSK5P, XPO5, RP11-494O16.3, CABYR, CCNJL, RET, PRAME, AC004840.8, GOLGA8K, EIF3B, CENPO, NUP43, FBXO17, NCAPG2, ARMC12, ORC1, NHLRC4, TTL, SAE1, ATP8B3, PRR35, SLC35F2, RAD54L, LMNB1, MCM2,
EIF2S3, NF2, RP11-45M22.4, KIF24, SMS, KIFC1, GOLM2P1, POLR1E, TEX15, TRIP13, LMNB2, LA16C-349E11.1, FAM220CP, HMX3, DDIAS, SBK3, HJURP, PRKDC, RFWD3, C1QL4, FAM81A, KIF23, MCM3, XPO1, FAM53A,
STIP1, NXPH2, PRC1, CRIPTOP7, PHF6, CACHD1, RP11-520B13.8, CIT, ODF2, CEP55, LIG3, TTK, ESX1, STK26, NCAPH, SLC10A4, FIGNL1, CTAGE7P, NSUN2, BIRC5, FGD1, MCM10, CKAP2, PPP2R5D, SENP3,
CCT6A, TIMELESS, NUP205, AMD1, POFUT1, POLR1A, TXNDC2, ATF5, RP11-126O22.1, RBM24, AL022578.1, TUBB4A, DEPDC7, NCAPG, CDCA7, SH2D5, SET, PARD6G, FASTKD4, MCM4, GDF1, GNG13, ZIC2, CYP26C1, AMMECR1L,
RPL29P23, TMEM221, CGAS, DEPDC1, HMX2, SRSF1, CHEK2, PLK4, C12orf56, RNF182, KIF2C, UHRF1, TIMM50, QTRT2, TCF7L1, CDK2, MCTS2, RP11-145E5.5, SGO2, POGLUT3, BLM, RGS20, PTPN14, RP11-501C14.7, KREMEN2,
TUBB, PFAS, RP1-302G2.5, UTP20, TMEM278, HNRNPF, RP11-55J15.2, NUP98, NACC1, GRHPR, SATB2, CSH2, SPDL1, PSRC1, RUMY1, POM121L2, TBC1D3P1, HNRNPA2B1, NXN, PAF1, CYP4F22, FOXO1B, CTB-14A14.2, CSNK2A1, MERTK,
ZNF217, DKKL1, RRP1B, RRM2, EIF4G1, RP11-250H24.2, HSP90AB1, HOXC12, EMD, DLX1, CDCA8, CCNP, IPO7, SLC25A41, CCT3, FMNL2, ZNF780A, EPB41L2, ACTB, GAS2L3, STIL, DTL, RUMY4, RAD54B, KIF25,
DLGAP1, AKT2, EXO1, MTA2, ANKRD20A10P, E2F5, SUPT5H, FANCI, NDC1, RFX5, KNL1, CEND1, IDE, ENTR1, SHCBP1, NOP56, ESPL1, CHRNA4, CENPA, NCAPD3, DNMT1, CEP85, HELLS, DLAT, BNIP3P11

Transcription factor: GBX1 (gastrulation brain homeobox 1)
